Gene list: Mouse 24 Ndnf HPF
Species: Mus musculus
Database: Enrichr library Allen Brain Atlas 10x scRNA 2021
Set type: marker genes of a cell type
Resource: https://portal.brain-map.org/

Up-regulated or higher (44):
- 9330158H04Rik (RIKEN cDNA 9330158H04 gene)
- A330008L17Rik (RIKEN cDNA A330008L17 gene)
- Aff2 (AF4/FMR2 family, member 2)
- Ankrd34b (ankyrin repeat domain 34B)
- Arhgap6 (Rho GTPase activating protein 6)
- Arl5a (ADP-ribosylation factor-like 5A)
- B630019K06Rik (RIKEN cDNA B630019K06 gene)
- Bcat1 (branched chain aminotransferase 1, cytosolic)
- Bcl9 (B cell CLL/lymphoma 9)
- Bmper (BMP-binding endothelial regulator)
- C1d (C1D nuclear receptor co-repressor)
- Ccsap (centriole, cilia and spindle associated protein)
- Chrm2 (cholinergic receptor, muscarinic 2, cardiac)
- Cpeb2 (cytoplasmic polyadenylation element binding protein 2)
- Eda (ectodysplasin-A)
- Eeig2 (EEIG family member 2)
- Ero1b (endoplasmic reticulum oxidoreductase 1 beta)
- Fbxo36 (F-box protein 36)
- Fut8 (fucosyltransferase 8)
- Ghr (growth hormone receptor)
- Gm2516 (predicted gene 2516)
- GM45323
- Greb1l (growth regulation by estrogen in breast cancer-like)
- Gucy1a1 (guanylate cyclase 1, soluble, alpha 1)
- Kat2b (K(lysine) acetyltransferase 2B)
- Mrpl45 (mitochondrial ribosomal protein L45)
- Nxpe4 (neurexophilin and PC-esterase domain family, member 4)
- Pdzrn4 (PDZ domain containing RING finger 4)
- Ptpro (protein tyrosine phosphatase receptor type O)
- Ranbp17 (RAN binding protein 17)
- Rftn1 (raftlin lipid raft linker 1)
- Rgs2 (regulator of G-protein signaling 2)
- Shtn1 (shootin 1)
- Slc6a11 (solute carrier family 6 (neurotransmitter transporter, GABA), member 11)
- Slc9a6 (solute carrier family 9 (sodium/hydrogen exchanger), member 6)
- Spats2l (spermatogenesis associated, serine-rich 2-like)
- Stk32b (serine/threonine kinase 32B)
- Tbc1d9 (TBC1 domain family, member 9)
- Tcerg1l (transcription elongation regulator 1-like)
- Tmem65 (transmembrane protein 65)
- Usp40 (ubiquitin specific peptidase 40)
- Vldlr (very low density lipoprotein receptor)
- Wls (wntless WNT ligand secretion mediator)
- Zfp608 (zinc finger protein 608)

Down-regulated or lower (39):
Il1rapl1, Frmpd4, Ncald, Cttnbp2, Rasgrf1, Glp2r, Camk2a, Nrsn1, Rpp25, Stxbp5l, Fam135b, Rplp0, Csmd2, B230209E15Rik, Cacna2d3, Kcnip4, Camkv, Gas7, Pcsk2, Chn1, Marchf1, Fam81a, Rprml, Tspan13, Klf9,
Syt4, Sv2b, Rock2, Ppm1e, Ube2e2, Dab1, Prkacb, Lrrc4c, Prkcb, Dmd, Mef2c, Hdac9, Rit2, Rgs7
